GO0019695 choline metabolic process
Homo sapiens, miEAA, miRWalk GO mature

microRNAs (4):
- hsa-miR-148b-3p
- hsa-miR-132-3p
- hsa-miR-335-5p
- hsa-miR-26b-5p
